Organism: Homo sapiens
Source: GTRD 20.06 (part 1 of 3)
Method: at least one ChIP-seq meta-cluster of the factor in the promoter, -1000 to +100 bp from the transcription start site

Bound genes (6637):
RN7SL736P, ZMAT5, LOC105370061, CFAP52, DHRS4L2, TCHP, OASL, HDAC10, ZNF784, VTRNA1-3, HDHD2, SMAD7, DNAJC14, PAK1IP1, CLIP1, GABPB2, MLEC, GLG1, CDIPTOSP, AKIRIN2, ZNF700, PLEKHH1, PABPC1, KAT14, RNA5SP202,
BAIAP2-DT, HAPSTR1, PRMT9, RFC3, ENSG00000241907, INTS13, KIAA1143, ENSG00000279259, CENPC, SLC12A2-DT, FBXO5, ENSG00000228350, CKAP5, PKM, NQO1, ABCB10, HPS1, AC074286.1, CNPY2, ENSG00000256826, PCNA, ADAP2, BOD1, RPS28, LIN7C,
WDR20, EPN3, LRR1, ENSG00000267395, RDH11, ACOX2, DCTN6-DT, SH3BP4, TOP3A, GORASP1, RNASEH1, LOC124902280, LINC03009, DDX20, ZNF518A, KAT6B, ZBTB40, NRDE2, SH3GLB1, SLF1, ENSG00000233547, COA4, YWHAQ, AIDA, UQCRC1,
ATF3, GNPDA1, ENSG00000185168, RPL22, DIS3, STOM, HMGN4, GJA3, GRAMD1B, SLC33A2, TMEM11-DT, PPIG, ZBED11, AJ003147.2, STAG1-DT, LZTR1, GON4L, TAF15, MAP3K7, C1orf53, ATP8B1-AS1, RN7SL521P, MRPL38, GPR160, MRPS5,
AC015802.4, ZNF770, LINC02901, AC019211.1, STRADA, CCNDBP1, FBXW11, TMC8, RBM17, HEATR3, SIAH2, TOB1-AS1, BTK, HCFC1R1, APOM, RBM26-AS1, PSMD14, CEP170B, FAM135A, ENSG00000259522, DPY30, FIZ1, DPEP1, SRRM5, KBTBD7,
MGAT5B, SDHAF3, SPRY1, AC068473.5, SMIM12, MITD1, ENSG00000228791, SNORA14B, SNORA78, GOT1, KPNA6, RORA-AS1, ACBD3, H2BC15, FYRD1, RNF207, DDX11L5, RPL23AP79, TCF3, ALOXE3, RCN2, SH3PXD2B, POLR3E, GPR63, ENSG00000229388,
TTC17, MT-TL2, GSTK1, ENSG00000258691, PABPC4, ENSG00000261202, RPAP2, LDB1, AL157888.1, RRAGA, KRAS, MIGA1, TLCD4, SEC31A, CFAP65, ESRRA, VPS52, KRT18, VWA5A, C2CD5, FUT2, TSR1, CRYZ, ALDH3B1, TBP,
SNORA16A, DTD1, VPS33B, TMEM18, UFM1, NUP160, TACO1, SHOC1, GLO1, M1AP, ISL2, TGFB1, FHAD1, ALG10, TIMM8B, METAP2, ZNF252P, ENSG00000269054, SDE2, AC118553.1, ZC3H12A, SRP9, DDX41, HM13, CCDC142,
ENSG00000230530, PCF11, METTL21A, GINS3, MVK, ENSG00000255267, LMNB1, OLMALINC, BUD13-DT, EIF3B, MED8, LINC01864, USP15, AC008443.4, TERF1, AL161937.1, PPP3CA-DT, RASAL1, LOC105369167, EIF2A, ENSG00000267179, RPL36A-HNRNPH2, UBE2D3, SNRPA1, MRPS22,
MRNIP-DT, SPCS2, PIGC, TNS4, ENSG00000258539, MRPS34, ENSG00000272617, ZNF133, ANXA11, UFSP2, COX10, STX16, BRAF, SNHG33, FGF8, PKN2, RBM5, KIFC2, CDKL2, LTBP4, ELOA-AS1, TFE3, CYCS, AREG, RN7SKP175,
MTLN, PTGR2, ENSG00000245910, ARHGEF12, TARS2, WDR33, H2AC21, ETFDH, MRPS15, ATG16L2, FAM227B, TSPAN1, SEC23B, ZNRD2, CCT5, SEC22B, SUZ12, GCLC, AHCYL1, ESR2, TENT5A, UNC13D, ACAA1, ZDHHC4, BZW2,
HAP1, ENSG00000279691, ENSG00000223725, ENSG00000257489, APOL2, LACTB2, IRF2BPL, TLE3, SLC38A12, ENSG00000270673, SHD, PDCD11, NUBP1, ZNF148, HNRNPF, LINC02985, ZRANB2-DT, MT-TF, LINC02593, ENSG00000268400, LINC02569, ENSG00000259132, IMPDH2, PITPNA-AS1, TMEM182,
AC091212.1, MBTPS1, EZR, AGBL5, RBM14, AC145207.2, MRPL50, ARF5, RNASEH1-DT, KHDC4, PLPP3, PPP1R9B, MRTFA, UFSP1, SACM1L, AC005972.1, QTRT1, AC010761.6, PPM1A, ERI2, LINC02944, FOXP2, ZKSCAN2, PPA2, B4GALT1,
ENSG00000232298, GOT1-DT, CDCP1, SNORD49A, CASC2, CATIP-AS1, ZNF121, LLPH, PDPK1, PCAT7, SETDB1, BUD13, RPS6P17, KBTBD4, RAD23B, NDUFA7, SNORD42B, MAPK6-DT, STPG2, AC120053.1, FBXO38, ENSG00000272933, MNT, MBD4, WDR7,
MAT2B, CHILL1, RNA5SP194, OSBPL8, ITGA3, AGO3, PRMT7, ZNF500, AC087289.2, ATP5MC3, MDN1, ZDHHC7, ENSG00000278013, VTRNA1-1, MTG2, HAUS1, GPHN, RCC1L, SRPK1, KRTCAP2, HCP5, CCT6A, SNHG11, VPS45, H2AC4,
SYCE2, TYMS, ENSG00000262660, BLTP3B-DT, LOC124903670, ANKRD36B, CPS1, EMC1, ZCCHC7, F12, PKNOX1, ENSG00000228393, PAF1, STARD4, DHX40, OSGEP, NLRX1, ENSG00000260404, LYSMD1, COA1, DIAPH1-AS1, ERMN, POGK, OTUB1, KIAA0586,
RBBP9, TXNDC17, TMEM186, TTC31, ORC5, BZW1, FASTKD4, CNDP2, MIR4692, FAM149B1, ABCA5, ENSG00000227492, ATP5F1A, ENSG00000261717, SLC1A3, LINC02008, CEPT1, ENSG00000233806, GLUD1, SUPT5H, LINC03126, UGGT1, NSUN6, BBS7, RAB10,
ATP2B1, UGP2, MTRFR, INVS, SBK1, BRMS1, ENSG00000225760, ACLY, CASC3, FAM20B, SLC25A16, COL1A1, LEMD3, ENSG00000247199, AP3M2, CHD6, OXLD1, ZNF561-AS1, BPGM, AL138831.2, ENSG00000245958, RNU12, RRP8, ZNF775, ENSG00000260735,
LDAH, AMZ2P1, C9orf85, STAG2, ENSG00000206828, HGH1, RN7SL160P, CCDC137, ENSG00000228624, RPAP1, IK, HSD17B12, SLC25A19, COQ6, ENSG00000275674, ARHGEF19, POLR2M, UQCC5, ZNF484, AC090023.2, MIR191, IVNS1ABP, BDNF-AS, TRAV3, PSAP,
ENSG00000228274, SIL1, PUF60, Z82244.2, RPS6KA1, SATB2, ASNSD1, DUSP1, PIGG, AC009126.1, ADAM17, TRNAU1AP, PLEKHA8, PDAP1, TMEM41A, GSTA4, GPRC5B, FAM162A, PHF5A, ENSG00000228327, SEC61G, SCN1A, DEFB123, POLR2J4, SETX,
CTSC, GTF2H5, RNVU1-14, DDB1, PRPF40A, COQ5, SF3B3, PRKDC, CNOT4, MED22, QARS1, ZSCAN9, AL158152.2, TPD52L2, CFAP298-TCP10L, LOC100996437, LAMB2, H2BC26, STMP1, HPS5, DMPK, SNORD104, ENSG00000274562, TMEM108, NLGN2,
RPGRIP1L, GPALPP1, RETSAT, BICRAL, ATP6V1B1-AS1, IQANK1, DHX8, SLC1A5, AL021878.2, SFT2D3, ZMAT2, NDUFC1, ENSG00000238166, ERCC3, ENSG00000188280, ENSG00000214999, PSMC2, PCK2, ZNF684, HSPB1, CDK7, VASP, ECE2, MAN1B1-DT, PPP2R2A,
NDUFB7, NPM1, HSPH1, MRTO4, HSP90B1, SETD3, NOTCH2P1, CA2, CYP51A1-AS1, POLG, NUDT16-DT, MDH1, ABHD14B, AC091271.1, KCTD16, MROH8, TMEM259, PCYT1A, AC010654.1, AC022146.2, ENSG00000279407, MIPEPP3, TBC1D32, PATZ1, LINC02615,
PHF3, POLR3F, ADGRE5, BTG2-DT, ENTR1, ENSG00000269307, PRCC, ZNF394, TXNL4B, RFT1, RAB22A, GRB2, CIAO2B, KMT2E, CEP128, NME1, PPP2R3C, SPOP, PIWIL4, GANC, FLG-AS1, HSP90AA1, ENSG00000260430, MED16, FANK1-AS1,
LMBRD2, SDHA, EMC4, HEATR5A, ZNF350, RAPGEF3, ENSG00000231188, ENSG00000139323, LARP4, WDR47, KLHL20, CSTF3-DT, PTCD1, TMCC1, HIVEP1, ENSG00000255292, KIAA1958, NCEH1, ENSG00000256982, ZNF594-DT, RPS14, MRPL10, NFU1, TBC1D23, DAPL1,
SPIN3, TSFM, RNASE11, RPGR, GNAI3, TTLL1, RNFT1, CALR, SRPRA, RNVU1-22, KDM4C, METTL14, ENSG00000245059, SUPT7L, GAR1, PEAK1, SLC38A6, TKFC, ID3, MIR4449, LRP3, ENSG00000261227, ENSG00000255254, ENSG00000244167, NUP133,
ASH2L, HSPA4, GNA11, ABHD12, GLIPR1L1, H2BC7, CPSF2, MYBBP1A, SYS1, ACOT13, ZCCHC4, LPIN3, MIR3928, AL023806.1, SLFN5, ENSG00000237945, MRPL39, MIR4727, RC3H1-DT, SF3A2, OBSCN-AS1, ENSG00000255568, RGL2, LINC02453, ENSG00000276784,
G3BP1, UBB, ZFTRAF1, AC093904.1, PPP1R21, TOLLIP-DT, CCDC14, MINCR, ADAMTS7P4, GRIN2A, TRAPPC4, CAV1, TSSK6, TUBA1B, TANGO6, FOXJ3, MIR3678, ILF3, NOP14, GGCT, LRRC37A3, ACOX3, NCALD, PRAF2, RGS16,
ENDOV, GALNT7, UQCRC2, SLC16A13, RBSN, PRSS51, ENSG00000276302, MRPL22, SPC25, FKBP10, NDOR1, RSBN1, ENSG00000275386, INPP5B, DENND2C, SKP1, AP3S1, LINC03011, CENATAC, ENSG00000152926, MDH1B, DMKN, BMS1, MED10, SNRPA1-DT,
SMPD4, CHMP3, FTO, PRR4, STXBP4, GSTCD, FCGRT, DDX42, MAF1, ATG7, AP3D1, TIMM21, KIAA0319L, TAF2, GABARAP, KITLG, STAM2, ZNF487, NOS3, RNVU1-18, LOC101929408, AC127002.2, ENSG00000248101, RNY4P30, ENSG00000144455,
XNDC1N, CAMKMT, TAGLN2, RLIG1, TXNL1, H2AZ1, KLRG1, MTF1, POLG-DT, TTLL11, ZW10, PPP1R12B, ENSG00000234233, MIR3193, DPY19L3, AGPS-DT, GID8, MBD6, IL5, MRPS6, METTL5, IRAK4, MCM8-AS1, CETN3, PDZD8,
BRF2, PCTP, TMEM183A, IDH3B, MIR6068, ENSG00000255198, TAF12, GAPDH, SLC5A3, FHIP1A, EIF4A3, VTRNA2-1, PAPSS1, RBM48, KLHDC8B, PPM1G, HACD1, PEPD, RNU1-67P, CD164, SLC39A4, SLC20A2, EPRS1, PPP1R3D, B4GALT7,
SGK1, GARIN5A, LONP1, ACTN1, WDR46, DPH1, ENSG00000248121, RNU4-1, GGNBP2, RNA5SP463, ZMYM6, MIR3667HG, ENSG00000278144, TSTD2, BSCL2, CPEB4, AC106791.2, YIPF5, CALM2, FTSJ3, ENSG00000233396, SIX5, AP2B1, ECI1, LLGL2,
MRS2, RIMOC1, HPS4, TTC14-DT, WDR31, PKD1L2, ALDH7A1, WDR11-DT, TSEN34, METTL3, PPP1R10, ENSG00000274798, UBN2, ZNF408, MKNK1, ENSG00000272894, TJAP1, VPS9D1-AS1, ENSG00000279886, PHF1, ENSG00000233509, SF3B2, DOT1L, AMDHD1, FIS1,
SPRING1, PRAME, VWA8-AS1, USP38, GIPC2, IDH1, TSLIG1, SERINC3, NDUFAB1, ZNF436-AS1, RAB3IL1, RPS10, CLDN12, AL031665.2, RHEB, ANAPC16, ERH, RNVU1-19, AARS2, NRDC, SNHG19, OSTF1, SPIRE2, HLA-V, DALRD3,
MRPL36, CHST15, ENSG00000279753, TLCD4-RWDD3, MDH2, UBIAD1, MRPL34, RAB26, AC005256.1, APC, CORO2A, KCTD14, LINC00240, PIGK, PGBD4, A2M-AS1, POC1B-GALNT4, TRIM2, SC5D, RBFOX2, ATP6V1G1, AC009133.4, CDIPT, UTP6, TRNP1,
SBDS, ENSG00000236269, NUCLEOLIN, METTL16, LARP1, ZBTB1, ENSG00000259595, EEF1G, SMG9, TTC7A, ATF7-NPFF, AC074032.1, SOD2, TAF5, ENSG00000267265, ARPC1A, TIMM9, GFM1, PSMD8, RBM34, PPT2-EGFL8, MIR3188, SMG5, NELFA, GMNN,
DUSP6, B3GALT6, APOBEC3D, MRPS31, AARS1, HES1, FOS, DDX19A-DT, CREBL2, PACC1, C19orf44, GLYATL1-AS1, SDSL, RGMB, AC134772.1, SLC38A2, SIPA1L3, LINC01876, ACADSB, ST20-MTHFS, AL034428.1, CLTCL1, ZNF620, BRINP3, POLR1B,
SNHG32, SNORD45C, BAZ1A, ETV6, ENSG00000267321, CHRNE, ATP5PF, NOLC1, TTI2, F3, ENSG00000248275, MIR3153, STX18-AS1, ENSG00000224616, TMEM198B, PCLAF, ALKBH2, AC103952.1, TAF10, SINHCAF, MTRF1, TIGD1, SECISBP2, WNT2B, MICALL1,
ZNF791, SLC35E1, CYB561A3, ENSG00000251396, ARHGEF2, SLC25A38, CYB5B, DTD2, SNORD55, PPP1R11, ZFAS1, ORMDL3, MKKS, MVD, ARL4D, PPIL3, DPH5, ENSG00000261886, GPRC5C, ZNF142, CABLES2, AL138895.1, ENSG00000254860, AC114956.3, ENSG00000227036,
POLDIP2, S100A6, RPL37A, ELK4, RNF187, C6orf62, USP34-DT, YIPF6, LOC112267969, MCOLN1, KIF3B, EEF1AKMT3, MIR7974, CREM, VPS13B-DT, KCNIP2, RBKS, SNX27, ENSG00000244479, NDUFS7, ATF4, RNA5SP198, NDUFAF6, RPS9, SPTLC2,
SLC15A4, NPLOC4, AC137630.3, ZNF37BP, RBM25, ERBIN, CCNB2, CCNG1, KDF1, MRPS21, NMRAL1, RPS4X, ZNF2, ZNF627, LOC105370532, ENSG00000262302, TUBD1, PCDH1, TM9SF1, RBBP4, ENSG00000228288, HTR5A, NCBP2, KCTD5, TOR1AIP2,
MRPL48, SRBD1, RPL13, SUGT1P4-STRA6LP-CCDC180, ENSG00000272721, ZDHHC17, TMEM116, CSPP1, STAT6, NUF2, ALKBH8, CPEB2, IL6ST, MIR4674, ENSG00000230124, LOC105369885, RESF1, WDR70, CEP78, NDC80, NSMCE1, CRTAP, ADSL, SERPINE1, SNORD95,
UCKL1, ATP6V0A1, ENSG00000280177, ENSG00000239332, NGDN, EIF5B, ENSG00000260778, EEF1E1, MKI67, RNA5SP225, TSACC, ECHDC1, HUS1, STX16-NPEPL1, CLNS1A, DNAJC25, INHBA, AC010223.1, TOM1L1, SCARB1, CENPBD1P, HAUS8, SECISBP2L, PNKD, AC008667.4,
LTA4H, KDM3B, AC010327.5, LOC124909376, POC1A, CSRNP2, AC092067.1, ENSG00000180071, RFX1, PLK3, AMD1, MATCAP2, TMEM242, SRGAP3, PSMD14-DT, CLUH, ARL15, ZBED3-AS1, EVPL, TMX1, ENSG00000245322, ZNF346, ENSG00000257921, H4C4, MRPL20,
AP001267.2, RPL38, ANKRD12, SEPTIN1, SERTAD1, ELOC, RNU2-17P, TYRO3, B4GAT1, VPS29, SSX2IP, FBXL3, PEX7, AP000769.2, ARHGAP21, GAR1-DT, DTWD1, DBR1, WDR38, OTULIN, NQO1-DT, ENSG00000254678, ABCD1, ATF5, PAXBP1,
ST7L, SMARCD1, EXOSC8, SRPRB, ACAD9, CENPE, C11orf68, ENSG00000170919, MYO1E, AC121761.2, HMOX2, RPS8, AC133552.5, NUTF2, LAP3, UNK, NOL11, ANKRD23, AC145285.3, SERINC4, DLL4, TRDMT1, TADA2A, COP1, ENSG00000258082,
PLEKHG2, TRA2A, PES1, PDCD6, PSMG3, USP48, ZNF165, ANKRD46, COPS8, ZNF212, LRATD2, LINC00467, DDX1, EXOSC7, SLC60A1, ERVK3-1, RNU5D-1, TMEM127, CDC37L1, UIMC1, SLC25A25, AC091045.1, ZDHHC5, TEFM, TMA16,
MRPS28, MRPL11, THSD4, RPL18, DCP1A, AKAP9, AZIN2, STARD10, AMOTL2, NUP155, TINF2, RIOX1, APBB3, ENSG00000276991, GNL3, IPO4, CD101-AS1, HAUS2, AC011601.1, ARK2N, AL354707.1, PBRM1, TUFT1, LCDR, WDR44,
YWHAE, RPL17-C18orf32, FEZ2, AL162231.2, APBA3, RNU2-63P, ITFG2-AS1, OSTC, TRIM5, H1-9P, TMED7, PVR, NMNAT3, C12orf43, PCED1A, ENSG00000197912, EXOSC4, ENSG00000279394, AC110769.2, LMX1B-DT, HINT3, BLM, AC084018.2, HADHA, EXOSC5,
LRPPRC, PPCDC, IFT25, LSP1, SNORA24, SLU7, C14orf119, PITPNM1, USE1, SUCLG1, PSMA2, SPEF2, NAA20, ENSG00000246250, ANKRA2, VIRMA, POLR1E, ZNF383, SCAF1, TXNRD1, ARHGAP29, ENSG00000229766, PIGB, ENSG00000236200, PRPH,
GID4, PPEF1, CTDSPL2, MICOS13, ARHGDIA, TMEM14B, EMC2, SUB1, ENSG00000245552, TSPAN10, WDR11, IST1, CWC25, ARL14EP, CD63, BIRC7, IPO13, ENSG00000250264, ENSG00000261884, CYP24A1, AJ003147.1, RUFY1, UNC45A, ADCK5, TMEM245,
RPL27A, QRICH1, SUMO2, ZNF3, ENSG00000230955, AL049597.2, PSMC1, TBC1D15, ENSG00000279491, CCL3-AS1, ZNF616, TIGD6, HAUS5-DT, AL645941.1, SNORA57, PFKFB4, ANKRD19P, MAP2K2, NHERF1, MAN1A2, LIN37, CLCN3, ZNF431, TSEN15, DDX19A,
CHCHD6, PRMT3, DUSP19, PRKAG1, TIMM10, LCN2, ESRP1, CPSF7, ERN1, LOC101927702, NBPF12, KCNIP2-AS1, HSP90AB1, ENSG00000239969, ATP5F1B, KRTDAP, ZNF92, MED27, TRAF4, ENSG00000266575, ENSG00000279114, GEN1, PCNX4, PEX13, MIS18BP1,
RABEPK, IQCH, SAV1, SERPINI1, ATXN2, NR2F1, NDUFB3, ENSG00000229421, ENSG00000261242, TIMM44, MIR5700, TMEM101, AL590867.1, COPS2, RAB11B, LUC7L3, MRPS31P5, CACUL1, PALS2, ENSG00000272657, TGFB1I1, DRC12, UBR4, MIR4525, GRHL3,
ACP7, TMED2, ZNF546, TIMM17A, USP5, DNAJC7, CNOT8, PYROXD2, ENSG00000258457, MARS2, C3orf38, AL645608.1, RTN4, FAT1, SYBU, PPP4R3B-DT, FAM171B, FAM185A, ENSG00000255339, IPO11, MRPS18A, TIAL1, TMEM126A, WDR43, AC007881.3,
PPIH, ENSG00000280132, HYCC2, LGMN, WDCP, MRPL32, ENSG00000225935, ADAT1, RRN3, FKTN, SNHG15, SHOC2, ALCAM, DHX36, STMN3, DFFA, RAB37, MIR3189, SNW1, ENSG00000259215, NHLRC3, MPDU1, SZRD1, LINC02093, PTRH2,
MRRF, HSPA1B, NKAP, PPM1B, SLC22A5, KTN1, RNA5SP221, AC126773.6, CFAP298, SEMA4C, KRT8, CTSA, ATP5MC1, MED28, NSUN4, OSER1-DT, HNRNPUL1, ENSG00000278708, SP100, TDG, MEX3C, COPS4, MANBAL, SLC38A4-AS1, ASF1B,
LOC105371240, TXNDC9, IGF1, LARS2, MIR4482, TRAPPC9, NCBP3, H3-3B, TMEM168, GPAT4, OR5K1, NCDN, METTL15, RAD9B, MIR5091, ENSG00000273269, DEPDC5, P3H4, HSPA9, MTERF1, ANXA2R, FLNC-AS1, ENSG00000273015, MRPL53, MED15,
SNHG20, ENSG00000249593, PEF1, RB1CC1, LINC01126, NUP214, TEX10, SUMF2, SSR3, HAGH, TNRC6B, H2BC6, COPG1, SENP1, MORF4L2, GTPBP8, TOMM22, DUSP11, TGFBR3, SREK1IP1, ENSG00000261071, ENSG00000240246, KRT7-AS, NCOA7, CTDSP2,
ENSG00000282501, FXN, ENSG00000282827, IDI1, PHLDA1, GATM, SEPTIN7, H2AJ, ENSG00000233203, NSL1, LOC127814295, MGAT2, ORMDL2, HM13-AS1, RNU6-1236P, IL20, ENSG00000239944, PPP6R3, BRCA1, Vault-3, MCTS2, AC011445.2, IKZF4, AL359636.1, ENSG00000260498,
CDK11A, CTDP1, MTX3, SRP68, TRIM47, AMBRA1, CITED1, MC1R, GPN1, AC106874.1, DNAJC24, SNORA48, RAB11A, UBE2D4, EIF5, DST, JMJD1C, SAAL1, USP54, RDH10, ID1, ZNF138, IPO8, TEN1, ZNF584,
ENSG00000258446, PIGBOS1, ALG14, NIT1, MRPL18, DZANK1, PRKAA1, RNA5SP85, ATF7IP2, RPRD1B, HSPA6, S100A4, TBC1D22B, H1-10, SLC3A2, AL137856.1, TPT1, ZNF18, DHODH, MRPL58, STYXL1, DIDO1, SNAI3-AS1, UQCC6, ENSG00000258677,
RIC1, NTMT1, PPA1, RAB35, ENSG00000232909, SIKE1, ATP5F1E, MRPL13, CDS2, LMBRD1, LINC00574, EMSY-DT, ARL2-SNX15, RBM12B, NDUFA12, ZNF444, SYS1-DBNDD2, IP6K1, ARIH1, MCMBP, AL137071.1, MIA2, MTIF3, RHOT1, MUTYH,
UBE2N, PSMF1, FHL1P1, VPS25, DEDD2, UQCRB-AS1, HSPA5-DT, CDK20, RPS15A, SPDL1, CLDN7, RANBP2, LINC01399, DEPDC7, ENSG00000253720, NFKBIB, GTF3C6, CDK14, NPAT, IGSF9, CARM1, AD000671.3, AC005523.1, AC245052.1, MUS81,
CIAO2A, NMNAT1, EXD1, TFPT, ENSG00000227775, RELA, SMNDC1, NDUFV3, POLA1, ENSG00000259467, ST3GAL4, MIR4505, ACOX1, VPS50, SRD5A3-AS1, MIRLET7IHG, ENSG00000100101, ZBED5, B4GALNT4, ENSG00000169093, ATF1, LOC100652758, ENSG00000253695, BROX, KPNA2,
NQO2-AS1, SLC39A9, SIAH1, TUBA3FP, LMNB1-DT, AAK1, GMPPA, OSGIN1, TRIM4, PLAC8, CHRAC1, AMPD3, RRP15, COQ2, OSGEPL1-AS1, RPL34-DT, YTHDC1, CCDC47, ACAD10, NSUN5, TMEM165, ABCC10, AC027801.1, TMEM106C, LIAS,
DNAJC27, FGF7, TBPL1, RPP40, VPS72, MMACHC, LINC00896, TRAPPC2L, FAM43A, MYH9, KIF1B, MCL1, ANKS1A, CCT3, XAB2, LOC101928893, PDIA5, ATPSCKMT, MGME1, ELN, ENSG00000197182, VAMP1, COX20, SCP2, CDK5RAP1,
FBXW8, COX6C, AL163953.1, FTCD, PPIA, XPNPEP1, RABGGTB, CNTNAP2, RNU1-38P, ATP5MF-PTCD1, TREX1, UBA5, LOC101928053, CLDN4, NANS, RPL34, HMGCR, AC073896.4, MOGS, MADCAM1, LACTB2-AS1, AC125494.1, CGRRF1, P4HB, GATC,
SERAC1, NRSN2-AS1, TRIML2, TVP23C-CDRT4, SDHAF4, RBM45, PTPN1, ENSG00000260018, NR2F1-AS1, RPL30, MZT2B, ANKS6, AC009097.2, ID2-AS1, JRK, ETV2, MED6, MARS1, GRIN2B, NBPF25P, MAX, CTNNBL1, MYO18A, CUL4A, COX6A1,
USP39, SSRP1, ALDH1A2, S100A11, MTCH2, EEF2, IGFBP3, NID2, IFT70B, CXXC5, TMSB4X, CCNC, ZNF668, CCNE2, TNFRSF10A, TRIM46, DNA2, NOP9, BTG1, FNTA, PUS7L, AC254633.1, LOC101929566, CD151, EMX1,
JUND, ENSG00000145979, RAB2B, BTG2, ENSG00000234279, IPPK, RNU6-821P, TAF1B, ACSS2, SLMAP, NOL7, PCBP4, ENSG00000272273, ENSG00000260519, ENSG00000259827, SLC9A5, CPOX, JOSD1, ENSG00000262481, ENSG00000223745, ENTPD1-AS1, RN7SL698P, UBE2Q1, SHCBP1, EDC3,
TTI1, ENSG00000260806, CEP95, MARCHF6, TRUB2, SOCS3, EIF3E, RRBP1, BCL6, RPS12, SNIP1, FASTKD1, ZBTB45, PHF20, CAMK2D, MRPS18C, CCND1, AC135178.4, AC073842.2, DNAJB2, HIRA, RTN4IP1, NUFIP1, SNRNP40, NOX4,
NACA, ABLIM2, MYO9B, AC018521.3, DZIP3, ENSG00000178636, LRRC47, ATP1A1-AS1, RAB5IF, ISLR2, IARS1, PKIB, ENSG00000263307, DUSP4, MKRN1, ARHGAP42, ZNF232, SYT7, ING4, BMP4, USP28, APPL2, S100A14, RBIS, SLIRP,
FAR2-AS1, OVOL1, PRPF38B, GUCD1, SP140L, ATM, MARCHF7, SLC25A28, NMD3, THEM4, TTLL12, YPEL5, ZNF20, POM121, PNRC1, LENG8, SNX30, CTNNA1, ELF1, UGCG, AP001160.3, RIOK2, THAP9-AS1, MIR5087, AGBL3,
RTEL1-TNFRSF6B, BLTP3B, PPARD, PABIR1, LINC02709, ZCWPW1, KIF11, EGR3, LOC101927822, SLC39A11, HJV, C2orf42, ATXN1L, CDC26, FBXW2, NGLY1, ZUP1, HDAC2, PITPNA, TARBP2, TSNAX, ZNF160, TTC34, GBA1, EIF4G3,
DDX21, HNRNPM, DESI2, PSMB3, ASNS, PMAIP1, AHSA1, DBT, RPL26P8, MTERF3, CNIH2, MIPEP, LOC105372295, OSBP2, GGCX, BBC3, SMG7-AS1, LOC100507250, ENSG00000258924, PPP1R35, ZSCAN30, IL6, ENSG00000237453, HBS1L, GRIN3B,
NDUFS6, ENSG00000236643, TMEM9B, PLEKHM3, TEN1-CDK3, ASPSCR1, XRN2, FRMD5, C4orf46, NRSN2, SLC12A9, THAP6, ENSG00000260219, CDC23, ZBTB20, GMFB, IFRD2, RBL1, DNAJB9, RAB11FIP2, KMT2D, PDZD7, TFIP11-DT, LOC100130612, CIAO1,
LAT2, PSMA5, ATN1, DHCR24, AL353732.1, SNORD12C, PCID2, ZNF839, LCT-AS1, DYM, AP005329.3, TPM4, NDUFB1, MIR449C, DYNLT4, PFKFB3-AS1, BRIX1, NOL10, LAPTM4B, CYREN, VMP1, POLD4, OGDH, ZBED8L, TFDP1,
EDRF1, MAPKAP1, ENSG00000272677, CALM3, USP3, UBE2L6, ENSG00000181222, PRDX2, YARS1, DHDDS, RPL17, PTPN12, OR51B5, FOXO3, EXOSC3, BORCS7, MRPL49, ZNF622, SLTM, RPS18, AIMP1, C12orf57, MTERF4, CLTC, RPL41,
SPRED1, ATP23, RILP, ZNHIT3, PLPP6, KDSR, TRIM33, RAF1, TPP2, E2F6, CFAP68, WASHC2C, PRMT5, SLX9, AC112220.2, ELK3, CFAP410, ZRANB2, ZNF398, UBXN6, MTA2, ENSG00000228293, CDCA5, ZNF488, ZC3H12C,
DPCD, MAP3K3, TRMT10C, MRPL43, NMT2, BTF3L4, MAGOHB, ZCRB1, DIP2B, PSMB5, TMSB10, LMF1, TNK2, BRK1, DSN1, ABCA11P, OLFM1, CANX, STRIP2, ENSG00000235035, ENSG00000234685, BRD2, CCT4, SRGAP1, AUP1,
RNA5SP490, LRRC8C, FEM1B, HBG2, ENSG00000258790, LOC105274304, HIGD2A, CTR9, CATSPERD, SNORA26, AC093503.1, INTS5, CASC11, TRIM36, EEF2K, GLI2, ENSG00000213904, PUM1, FSCN1, BAIAP2, SELENOH, RHOF, TAFA2, GTF2IP12, ENSG00000230641,
RGS2, ARL4A, TYW3, PDCD10, ZNF213-AS1, LOC100507053, KIF14, MRPL17, RNASEH2C, AC027031.2, SMIM26, ENSG00000280400, DCTN5, H2BC4, ENSG00000232022, TJP3, MRPS16, TEX48, ENSG00000260159, TUBE1, TRIM15, PLAG1, SKA1, MIR148B, DYNLT2,
JMJD6, TTF2, FNBP4, POLR3B, DUX4L18, IFT20, ZNF425, ITPRIP, SLC35A4, DLGAP1-AS6, SDF2, ATP6V0CP3, LRRC57, ZNF497, ALG10B, TMEM256, WDR37, SLC39A7, EMSY, CDC6, ATP13A4, ENSG00000274760, ENSG00000272888, ZNF143-AS1, NDUFAF1,
ENSG00000234678, PRKACA, ZNF26, MIR3913-1, LINC00466, ENSG00000265008, ENSG00000243024, TMPO, C8orf76, ZNF250, LINC03146, ZNF778-DT, TUBGCP6, WASL, ENSG00000140650, ANO8, NXF1, RAB21, FASTKD5, ENSG00000251161, RNF115, CYP2R1, STAT3, WDR24, PSMC3IP,
EPB41L4B, TRAPPC3, CLASP1, AC106037.3, COG8, SRRT, P4HA1, NOC4L, ERAP1, ENSG00000244036, LAMTOR5, CC2D2B, CNOT7, INTS2, AL358933.1, GTF2IRD1P1, CADPS2, CTPS2, ULBP3, CYSTM1, UBE2S, XRCC5, ENSG00000280671, MRPL55, G2E3,
LMNA, VPS37A, DIP2C, RPS27, REPIN1, DOHH, AL009181.1, NHLRC2, BCS1L, MDM2, ELMO3, NET1, AC020765.2, ZNF572, EPCIP-AS1, GIN1, CDCA3, ATP1B3, C15orf61, NGRN, BRCA2, RPS20, YAF2, TUBA1C, RPL26L1-AS1

Factor: RNGTT (RNA guanylyltransferase and 5'-phosphatase)
